Organism: Homo sapiens
Source: DisGeNET, all sources
Class: Neoplastic Process

Score below 0.1, mostly text-mined (6):
- BRCA2 (BRCA2 DNA repair associated)
- ERBB2 (erb-b2 receptor tyrosine kinase 2)
- IFNG (interferon gamma)
- IL2 (interleukin 2)
- TNF (tumor necrosis factor)
- CD274 (CD274 molecule)

Disease: Carcinosarcoma of ovary
UMLS: C0392998
